Organism: Macaca mulatta
Source: Gene Ontology annotations
Aspect: molecular function
Evidence codes: IEA electronic annotation

Genes annotated directly (3):
- HIF1AN (hypoxia inducible factor 1 subunit alpha inhibitor): enables, IEA
- PCK1 (phosphoenolpyruvate carboxykinase 1): enables, IEA
- PHYH (phytanoyl-CoA 2-hydroxylase): enables, IEA

Further genes annotated to more specific terms (147):
- ITIH1 (inter-alpha-trypsin inhibitor heavy chain 1)
- EGLN1 (egl-9 family hypoxia inducible factor 1)
- CYP2W1 (cytochrome P450 family 2 subfamily W member 1)
- NRTN (neurturin)
- TNFRSF11B (TNF receptor superfamily member 11b)
- CYP26B1 (cytochrome P450 family 26 subfamily B member 1)
- ACAN (aggrecan)
- FFAR4
- GPR31 (G protein-coupled receptor 31)
- PLOD2 (procollagen-lysine,2-oxoglutarate 5-dioxygenase 2)
- RTN4R (reticulon 4 receptor)
- RXRA (retinoid X receptor alpha)
- PMP2 (peripheral myelin protein 2)
- HNF4A (hepatocyte nuclear factor 4 alpha)
- HLCS (holocarboxylase synthetase)
- FOLR2 (folate receptor beta)
- SRR (serine racemase)
- RBP2 (retinol binding protein 2)
- PCCA (propionyl-CoA carboxylase subunit alpha)
- P3H2 (prolyl 3-hydroxylase 2)
- NCAN (neurocan)
- SIGLEC5
- TM4SF5 (transmembrane 4 L six family member 5)
- CD33 (CD33 molecule)
- ACOX1 (acyl-CoA oxidase 1)
- STAB1 (stabilin 1)
- BCAN (brevican)
- ADIPOQ (adiponectin, C1Q and collagen domain containing)
- SLC19A1 (solute carrier family 19 member 1)
- GRM7 (glutamate metabotropic receptor 7)
- PYGL (glycogen phosphorylase L)
- GSTP1 (glutathione S-transferase pi 1)
- OGFOD3 (2-oxoglutarate and iron dependent oxygenase domain containing 3)
- SHMT1 (serine hydroxymethyltransferase 1)
- PLOD3 (procollagen-lysine,2-oxoglutarate 5-dioxygenase 3)
- NOS3 (nitric oxide synthase 3)
- NOS2 (nitric oxide synthase 2)
- MDK (midkine)
- P4HTM (prolyl 4-hydroxylase, transmembrane)
- FABP2
- F6W7U4
- THNSL2 (threonine synthase like 2)
- FABP5
- ADH5 (alcohol dehydrogenase 5 (class III), chi polypeptide)
- NR1H4 (nuclear receptor subfamily 1 group H member 4)
- SH3GLB1 (SH3 domain containing GRB2 like, endophilin B1)
- TMEM175 (transmembrane protein 175)
- GLUD1 (glutamate dehydrogenase 1)
- FURIN
- GLRA2 (glycine receptor alpha 2)
- YARS2 (tyrosyl-tRNA synthetase 2)
- HMMR (hyaluronan mediated motility receptor)
- GLRA1 (glycine receptor alpha 1)
- IGLON5 (IgLON family member 5)
- CEMIP (cell migration inducing hyaluronidase 1)
- SELL (selectin L)
- MTHFS (methenyltetrahydrofolate synthetase)
- LOC719831
- P3H1 (prolyl 3-hydroxylase 1)
- UBR2 (ubiquitin protein ligase E3 component n-recognin 2)
- LAYN (layilin)
- APOC1 (apolipoprotein C1)
- UCP1 (uncoupling protein 1)
- IMPG2 (interphotoreceptor matrix proteoglycan 2)
- AKR1C2 (aldo-keto reductase family 1, member C2)
- P4HA2 (prolyl 4-hydroxylase subunit alpha 2)
- GFRA2 (GDNF family receptor alpha 2)
- FTCD (formimidoyltransferase cyclodeaminase)
- APOC1A
- PPARD (peroxisome proliferator activated receptor delta)
- VDR (vitamin D receptor)
- GRIN1 (glutamate ionotropic receptor NMDA type subunit 1)
- LOC712405
- SESN2 (sestrin 2)
- SELP (selectin P)
- SCP2 (sterol carrier protein 2)
- FABP9
- NR2F2 (nuclear receptor subfamily 2 group F member 2)
- P4HA1 (prolyl 4-hydroxylase subunit alpha 1)
- C1QBP (complement C1q binding protein)
- HAPLN2 (hyaluronan and proteoglycan link protein 2)
- SIGLEC10
- P4HA3 (prolyl 4-hydroxylase subunit alpha 3)
- STAB2 (stabilin 2)
- VCAN (versican)
- PLOD1 (procollagen-lysine,2-oxoglutarate 5-dioxygenase 1)
- FABP4
- GSTM4 (glutathione S-transferase mu 4)
- CD22 (CD22 molecule)
- FABP7
- NOD2 (nucleotide binding oligomerization domain containing 2)
- CYP26A1 (cytochrome P450 family 26 subfamily A member 1)
- SESN3 (sestrin 3)
- EGLN2 (egl-9 family hypoxia inducible factor 2)
- FTCDNL1 (formiminotransferase cyclodeaminase N-terminal like)
- FOLR1 (folate receptor alpha)
- ALB (albumin)
- SLC1A3 (solute carrier family 1 member 3)
- CYP26C1 (cytochrome P450 family 26 subfamily C member 1)
- ALOX5AP (arachidonate 5-lipoxygenase activating protein)
- FABP3
- UBR1 (ubiquitin protein ligase E3 component n-recognin 1)
- ACOX3 (acyl-CoA oxidase 3, pristanoyl)
- NOS1 (nitric oxide synthase 1)
- CRABP2
- OGFOD1 (2-oxoglutarate and iron dependent oxygenase domain containing 1)
- HAPLN1 (hyaluronan and proteoglycan link protein 1)
- GLRA4 (glycine receptor alpha 4)
- FABP6
- GRIN2B (glutamate ionotropic receptor NMDA type subunit 2B)
- ACOX2 (acyl-CoA oxidase 2)
- OGFOD2 (2-oxoglutarate and iron dependent oxygenase domain containing 2)
- CYP27C1 (cytochrome P450 family 27 subfamily C member 1)
- GRIN3A (glutamate ionotropic receptor NMDA type subunit 3A)
- SLC7A6 (solute carrier family 7 member 6)
- CRABP1
- SELE (selectin E)
- PTGDS (prostaglandin D2 synthase)
- PSAP (prosaposin)
- NAPEPLD (N-acyl phosphatidylethanolamine phospholipase D)
- RARA
- P3H3 (prolyl 3-hydroxylase 3)
- EPDR1 (ependymin related 1)
- TNFAIP6 (TNF alpha induced protein 6)
- GCLC (glutamate-cysteine ligase catalytic subunit)
- LYVE1 (lymphatic vessel endothelial hyaluronan receptor 1)
- PPIA (peptidylprolyl isomerase A)
- CD44 (CD44 molecule)
- EGLN3 (egl-9 family hypoxia inducible factor 3)
- LOC711440 (aldo-keto reductase family 1 member C3)
- HAPLN4 (hyaluronan and proteoglycan link protein 4)
- SUSD5 (sushi domain containing 5)
- SESN1 (sestrin 1)
- FABP12
- SIGLEC6
- PRR7 (proline rich 7, synaptic)
- SIGLEC16
- OXER1 (oxoeicosanoid receptor 1)
- GLRA3 (glycine receptor alpha 3)
- HYAL2 (hyaluronidase 2)
- FABP1
- ID3 (inhibitor of DNA binding 3)
- HAPLN3 (hyaluronan and proteoglycan link protein 3)
- GLRB (glycine receptor beta)
- UGT1A1 (UDP glucuronosyltransferase 1 family, polypeptide A1)
- ITIH2 (inter-alpha-trypsin inhibitor heavy chain 2)
- GPR143 (G protein-coupled receptor 143)

GO term: carboxylic acid binding
Binding to a carboxylic acid, an organic acid containing one or more carboxyl (COOH) groups or anions (COO-).
Identifier: GO:0031406
Parent terms: is a anion binding; is a organic acid binding
Child terms with annotated genes: hyaluronic acid binding (22); folic acid binding (6); glycine binding (9); glutamate binding (3); L-ascorbic acid binding (17); monocarboxylic acid binding (55); sialic acid binding (13); arginine binding (5); icosanoid binding (4); L-leucine binding (6); serine binding (3); L-DOPA binding (1); L-tyrosine binding (2); heparan sulfate binding (6); ganglioside GM1 binding (3); ganglioside GM2 binding (1); ganglioside GT1b binding (2); ganglioside GP1c binding (1)
